Structure: ABprapappppa
Species: Caenorhabditis elegans
Database: Alliance of Genome Resources curated wild-type expression
Description: embryonic cell
Identifier: WBbt:0006713
Parent terms: is a embryonic cell

Genes expressed here (3):
- ten-1 (EGF-like domain-containing protein;Teneurin-1;Tox-GHH domain-containing protein): (Nematoda Life Stage, in situ reporter) PMID:15936327
- egl-18 (Putative transcription factor egl-18): (Nematoda Life Stage, in situ reporter) PMID:11532911
- elt-6 (Transcription factor elt-6): (Nematoda Life Stage, in situ reporter) PMID:11532911
